pineal complex
Danio rerio, FishEnrichr library Anatomy GeneRIF Predicted zscore

Set type: genes predicted for the term from their co-expression with genes already linked to it

Genes (31):
ndrg4, tet3, kera, vsx1, six3b, appa, prom1b, elovl4b, isl1a, bhlhe22, tfap2a, nr2e3, inaa, pax6b, gnat2, rho, opn1sw2, bsx, stmn2b, unc119a1, irx4a, gnb5b, six6b, guca1c, crb1,
pax6a, gjd2b, ndrg1b, tph2, calb2b, dmbx1a
